# platelet-type bleeding disorder 25

Organism: Homo sapiens
Source: Rat Genome Database disease ontology annotations
Evidence codes: IAGP association of genotype and phenotype

A blood platelet disease characterized by increased susceptibility to bleeding episodes due to decreased or dysfunctional platelets and that has material basis in heterozygous mutation in the TPM4 gene on chromosome 19p13.12-p13.11.

Genes annotated directly (1):
- TPM4 (tropomyosin 4): IAGP from ClinVar; IAGP from OMIM; IAGP from ClinVar PMID:25741868

Identifier: DOID:0061331
Synonyms: BDPLT25
Parent terms: is a autosomal dominant disease; is a blood platelet disease
